abnormal long bone diaphysis morphology
Mus musculus (genes given as human orthologs), Harmonizome dataset MPO Gene-Phenotype Associations

any structural anomaly of the main or mid section (shaft) of a long bone (Mammalian Phenotype Ontology, MP_0004214)

Link: http://www.informatics.jax.org/searches/Phat.cgi?id=MP:0004214
Set type: phenotype
Association: gene-phenotype associations from phenotyping studies of knockout mice
Measurement: association by various assays depending on phenotype

Genes (16):
- COL11A1 (collagen type XI alpha 1 chain)
- IDUA (alpha-L-iduronidase)
- TRPV5 (transient receptor potential cation channel subfamily V member 5)
- GSN (gelsolin)
- PTPN9 (protein tyrosine phosphatase non-receptor type 9)
- CTSK (cathepsin K)
- SFRP2 (secreted frizzled related protein 2)
- SRC (SRC proto-oncogene, non-receptor tyrosine kinase)
- CBFB (core-binding factor subunit beta)
- IL6ST (interleukin 6 cytokine family signal transducer)
- LRP5 (LDL receptor related protein 5)
- GNPTAB (N-acetylglucosamine-1-phosphate transferase subunits alpha and beta)
- BGLAP (bone gamma-carboxyglutamate protein)
- FGFR3 (fibroblast growth factor receptor 3)
- BGN (biglycan)
- FOS (Fos proto-oncogene, AP-1 transcription factor subunit)
